cranioectodermal dysplasia 4
Rattus norvegicus, Alliance of Genome Resources disease annotations

A cranioectodermal dysplasia that has material basis in compound heterozygous mutation in the WDR19 gene on chromosome 4p14.

Identifier: DOID:0080806
Synonyms: CED4
Parent terms: is a cranioectodermal dysplasia
Evidence codes: IEA electronic annotation

Associated genes (1):
- Wdr19 (WD repeat domain 19): implicated via orthology, IEA based on WDR19 (Hsa)
